# Immature neuron, Undefined

Organism: Homo sapiens
Source: CellMarker 2.0
Tissue: Undefined
Condition: normal

Marker genes (6):
- beta III tubulin: company (PMID )
- Doublecortin: company (PMID )
- III beta-tubulin: experiment (PMID 32929213)
- NEUROD1 (neuronal differentiation 1): company (PMID )
- Stathmin 1: company (PMID )
- TBR1 (T-box brain transcription factor 1): company (PMID )

Cell Ontology: CL:0000540
Papers: Transcription factor POU3F2 regulates TRIM8 expression contributing to cellular functions implicated in schizophrenia. Molecular psychiatry 2020 (PMID 32929213)
